Organism: Homo sapiens
Source: Harmonizome dataset MiRTarBase microRNA Targets
Set type: microRNA
Association: target gene-microRNA associations from low-throughput or high-throughput microRNA targeting studies
Measurement: association by data aggregation

Genes (33):
- SLC15A4 (solute carrier family 15 member 4)
- NOP10 (NOP10 ribonucleoprotein)
- ATP5F1B (ATP synthase F1 subunit beta)
- CCT3 (chaperonin containing TCP1 subunit 3)
- SNRNP200 (small nuclear ribonucleoprotein U5 subunit 200)
- ZNF296 (zinc finger protein 296)
- R3HDM4 (R3H domain containing 4)
- TBC1D10B (TBC1 domain family member 10B)
- SPIRE1 (spire type actin nucleation factor 1)
- CCT5 (chaperonin containing TCP1 subunit 5)
- GPN1 (GPN-loop GTPase 1)
- SMYD1 (SET and MYND domain containing 1)
- SOX4 (SRY-box transcription factor 4)
- SNX11 (sorting nexin 11)
- ARHGDIA (Rho GDP dissociation inhibitor alpha)
- SERTAD2 (SERTA domain containing 2)
- EIF4G2 (eukaryotic translation initiation factor 4 gamma 2)
- E2F6 (E2F transcription factor 6)
- HOXA3 (homeobox A3)
- NUFIP2 (nuclear FMR1 interacting protein 2)
- SKP1 (S-phase kinase associated protein 1)
- MPL (MPL proto-oncogene, thrombopoietin receptor)
- SPEN (spen family transcriptional repressor)
- PDZD8 (PDZ domain containing 8)
- HSPA8 (heat shock protein family A (Hsp70) member 8)
- RAB14 (RAB14, member RAS oncogene family)
- PELI2 (pellino E3 ubiquitin protein ligase family member 2)
- SETD1B (SET domain containing 1B, histone lysine methyltransferase)
- MAD2L1BP (MAD2L1 binding protein)
- ZNF512 (zinc finger protein 512)
- AGO1 (argonaute RISC component 1)
- FHIP2A (FHF complex subunit HOOK interacting protein 2A)
- N4BP1 (NEDD4 binding protein 1)

Gene list: hsa-miR-151a-5p
Link: http://mirtarbase.mbc.nctu.edu.tw/php/detail.php?mirtid=MIRT006420
